# Basal epithelial cell, Breast

Organism: Homo sapiens
Source: CellMarker 2.0
Tissue: Breast
Condition: normal

Marker genes (6):
- ACTA2 (actin alpha 2, smooth muscle): single-cell sequencing (PMID 29795293)
- KRT14 (keratin 14): single-cell sequencing (PMID 29795293)
- KRT5 (keratin 5): single-cell sequencing (PMID 29795293)
- MYLK (myosin light chain kinase): single-cell sequencing (PMID 29795293)
- TP63 (tumor protein p63): single-cell sequencing (PMID 29795293)
- Vimentin: experiment (PMID 10639738)

Cell Ontology: CL:0002327
Papers: Dual immunofluorescence labeling with cell-specific markers localizes BRCA1 in both basal and luminal epithelial cells in primary outgrowth from noncancerous mammary ductal and alveolar preparations. Cell and tissue research 2000 (PMID 10639738) | Profiling human breast epithelial cells using single cell RNA sequencing identifies cell diversity. Nature communications 2018 (PMID 29795293)
